BIOCARTA_TGFB_PATHWAY
Homo sapiens, MSigDB C2, Enrichment Map gene sets

Genes (14):
- APC (APC regulator of Wnt signaling pathway)
- SMAD2 (SMAD family member 2)
- EP300 (EP300 lysine acetyltransferase)
- SKIL (SKI like proto-oncogene)
- ZFYVE9 (zinc finger FYVE-type containing 9)
- MAP2K1 (mitogen-activated protein kinase kinase 1)
- CREBBP (CREB binding lysine acetyltransferase)
- MAPK3 (mitogen-activated protein kinase 3)
- TGFBR1 (transforming growth factor beta receptor 1)
- SMAD4 (SMAD family member 4)
- TGFBR2 (transforming growth factor beta receptor 2)
- MAP3K7 (mitogen-activated protein kinase kinase kinase 7)
- TGFB1 (transforming growth factor beta 1)
- TAB1 (TGF-beta activated kinase 1 (MAP3K7) binding protein 1)
